# poly(U) RNA binding

Organism: Candida dubliniensis CD36
Source: Gene Ontology annotations
Aspect: molecular function
Evidence codes: IEA electronic annotation

Binding to a sequence of uracil residues in an RNA molecule.

Genes annotated directly (5):
- CD36_53180 (Sm-like protein): enables, IEA
- CD36_62990 (uncharacterized protein): enables, IEA
- LSM6 (U4/U6-U5 snRNP complex subunit): enables, IEA
- SMX4 (U4/U6-U5 snRNP complex subunit): contributes to, IEA
- SNP3 (Sm-like protein): contributes to, IEA

Identifier: GO:0008266
Synonyms: poly(U) binding
Parent terms: is a poly-pyrimidine tract binding
